Gene set: congenital muscular dystrophy
Species: Homo sapiens
Database: Harmonizome dataset DISEASES Text-mining Gene-Disease Association Evidence Scores
Description: A muscular dystrophy that is an autosomal recessive disorder present at birth, which may result in contractures, scoliosis, respiratory and swallowing difficulties, and foot deformities. (Human Disease Ontology, DOID_0050557)
Set type: disease
Association: gene-disease associations from automated text-mining of biomedical literature
Measurement: association by text-mining

Genes (135):
LAMA2, DAG1, FKTN, POMT1, FKRP, POMGNT1, COL6A2, COL6A3, POMT2, COL6A1, MGAT4C, DMD, LAMB2, SELENON, ITGA7, SGCA, LARGE1, DPM3, CRPPA, B3GALNT2, LARGE2, LMNA, MGAT5, ALG1, RXYLT1,
DPM1, POMK, DYSF, ANO5, B3GNT1, COL6A6, GMPPB, CAPN3, COL6A5, SGCG, B3GALNT1, SMG1, CHKA, SSPN, LAMA4, LAMA1, SMG8, CHST10, UPF1, C1QBP, CAV3, UTRN, SGCB, SYNM, PPIF,
MSTN, SGCD, MGAT1, LAMA5, EGFLAM, MGAT5B, DPM2, EMD, FKBP14, PLOD3, ADAM28, CHKB, DOK7, SNTB2, BGN, MYOG, CSPG4, HFM1, PARVB, NID1, MYOD1, COL12A1, NUDT9, CIB2, GLDN,
SLC39A2, COL4A1, PIK3C2A, PAG1, MYH3, WWP1, AGK, ACTN2, MEF2C, SRRM2, GLE1, FA2H, RYR1, GLG1, ADGRG1, NOTO, PFKL, PAFAH1B1, FN1, EMX2, GNE, MYF6, RICTOR, DNM2, PRX,
CELSR3, PAX7, ACHE, MPI, MIR133B, NCAN, CHRNE, LPIN1, LGALS7, PLEC, SIAH1, RAPSN, MLC1, SGCE, ALDH3A2, BNIP3, BECN1, MYF5, MIR31, FBXO32, VWF, MYH7, RELN, PMM2, FOXG1,
HTRA1, TGFBR1, DCX, CRYAB, SERPINH1, FBN1, CBLIF, FLNA, COL1A1, SMN2
